Drugs and their targets in the Therapeutic Target Database (DSigDB)
Organism: Homo sapiens

CHEMBL385014: inhibitor of TACR1
CHEMBL589979: inhibitor of TACR1
CHEMBL100178: inhibitor of TACR1
CP 96345: inhibitor of TACR1
Benzoxazole, 2-(4-nitrophenyl)-: antagonist of TACR1; drug s of TACR1
CHEMBL108438: inhibitor of TACR1
CHEMBL93916: inhibitor of TACR1
Orvepitant: antagonist of TACR1; drug s of TACR1
CHEMBL23129: inhibitor of TACR1
CHEMBL396426: inhibitor of TACR1
CHEMBL406030: inhibitor of TACR1
CHEMBL589543: inhibitor of TACR1
Methyl-GAG pamoate: antagonist of TACR1
CHEMBL441225: inhibitor of TACR1
CHEMBL339486: antagonist of TACR1; drug s of TACR1
CHEMBL99055: inhibitor of TACR1
CHEMBL103657: inhibitor of TACR1
CP 99994: antagonist of TACR1
SSR240600: antagonist of TACR1
Spantide: inhibitor of TACR1
FR 139317: antagonist of TACR1, EDNRA; drug s of TACR1
CHEMBL261608: inhibitor of TACR1
CHEMBL589982: inhibitor of TACR1
CHEMBL380716: inhibitor of TACR1
136982-36-0: antagonist of TACR1
Aprepitant: antagonist of TACR1; drug s of TACR1
CHEMBL394671: inhibitor of TACR1
CHEMBL238168: inhibitor of TACR1
CHEMBL135613: antagonist of TACR1
CHEMBL58178: inhibitor of TACR1
CHEMBL590518: inhibitor of TACR1
L-733060: inhibitor of TACR1
CHEMBL592133: inhibitor of TACR1
CHEMBL591489: inhibitor of TACR1
CHEMBL590276: inhibitor of TACR1
Davasaicin: antagonist of TACR1; drug s of TACR1
Septide: agonist of TACR1
CHEMBL272665: inhibitor of TACR1
CHEMBL388265: inhibitor of TACR1
CHEMBL413827: inhibitor of TACR1
